Disease: cortical dysplasia-focal epilepsy syndrome
Species: Drosophila melanogaster
Database: Alliance of Genome Resources disease annotations
Description: A brain disease that is characterized by cortical dysplasia, focal epilepsy, macrocephaly, and diminished deep-tendon reflexes that has material basis in autosomal recessive inheritance of homozygous or compound heterozygous mutation in the contactin associated protein like 2 (CNTNAP2) gene on chromosome 7q35-q36.
Identifier: DOID:0090130
Synonyms: CDFES; CDFE syndrome; PITT-HOPKINS-LIKE SYNDROME 1
Parent terms: is a autosomal recessive disease; is a Pitt-Hopkins syndrome
Evidence codes: IEA electronic annotation

Associated genes (1):
- Nrx-IV (Neurexin IV): implicated via orthology, IEA based on CNTNAP2 (Hsa), Cntnap2 (Mmu)
